Disease: chromosomal duplication syndrome
Species: Homo sapiens
Database: Alliance of Genome Resources disease annotations
Description: A chromosomal disease that has material basis in extra copies of a chromosomal region.
Identifier: DOID:0060429
Synonyms: chromosomal duplication; chromosomal duplications; chromosome duplication; chromosome duplications
Parent terms: is a chromosomal disease; is a syndrome; is a Chromosome Aberrations
Child terms with annotated genes: syndromic X-linked intellectual disability Lubs type (1); syndactyly type 1 (1); Trisomy (55)
Evidence codes: IAGP association of genotype and phenotype

Associated genes (2):
- NQO1 (NAD(P)H quinone dehydrogenase 1): implicated, IAGP PMID:23643325
- ZRSR2 (zinc finger CCCH-type, RNA binding motif and serine/arginine rich 2): implicated, IAGP PMID:28220884

Further genes annotated to more specific terms (57):
- TGIF2LX (TGFB induced factor homeobox 2 like X-linked)
- TUBA1A (tubulin alpha 1a)
- NAPB (NSF attachment protein beta)
- DSCAM (DS cell adhesion molecule)
- DOP1B (DOP1 leucine zipper like protein B)
- DYRK1B (dual specificity tyrosine phosphorylation regulated kinase 1B)
- DSCAML1 (DS cell adhesion molecule like 1)
- ERCC3 (ERCC excision repair 3, TFIIH core complex helicase subunit)
- SDSL (serine dehydratase like)
- BRIP1 (BRCA1 interacting DNA helicase 1)
- MMP9 (matrix metallopeptidase 9)
- RPLP0P6 (ribosomal protein lateral stalk subunit P0 pseudogene 6)
- SYNJ2 (synaptojanin 2)
- BNIP1 (BCL2 interacting protein 1)
- HSPD1 (heat shock protein family D (Hsp60) member 1)
- DYRK2 (dual specificity tyrosine phosphorylation regulated kinase 2)
- GART (phosphoribosylglycinamide formyltransferase, phosphoribosylglycinamide synthetase, phosphoribosylaminoimidazole synthetase)
- MTHFD1 (methylenetetrahydrofolate dehydrogenase, cyclohydrolase and formyltetrahydrofolate synthetase 1)
- POFUT2 (protein O-fucosyltransferase 2)
- IGFBP3 (insulin like growth factor binding protein 3)
- DCC (DCC netrin 1 receptor)
- CTSS (cathepsin S)
- HNMT (histamine N-methyltransferase)
- ERCC2 (ERCC excision repair 2, TFIIH core complex helicase subunit)
- CBS (cystathionine beta-synthase)
- FXR1 (FMR1 autosomal homolog 1)
- DBN1 (drebrin 1)
- NEO1 (neogenin 1)
- GDI2 (GDP dissociation inhibitor 2)
- DOP1A (DOP1 leucine zipper like protein A)
- MECP2 (methyl-CpG binding protein 2)
- IHH (Indian hedgehog signaling molecule)
- SRSF4 (serine and arginine rich splicing factor 4)
- DYRK1A (dual specificity tyrosine phosphorylation regulated kinase 1A)
- TIMP1 (TIMP metallopeptidase inhibitor 1)
- RELN (reelin)
- ITSN1 (intersectin 1)
- ACTR1A (actin related protein 1A)
- SYNJ1 (synaptojanin 1)
- SNAP25 (synaptosome associated protein 25)
- MEIS3P2 (Meis homeobox 3 pseudogene 2)
- RCAN2 (regulator of calcineurin 2)
- FMR1 (fragile X messenger ribonucleoprotein 1)
- RCAN1 (regulator of calcineurin 1)
- FABP3 (fatty acid binding protein 3)
- RAI1 (retinoic acid induced 1)
- ARPC4 (actin related protein 2/3 complex subunit 4)
- GATA1 (GATA binding protein 1)
- FXR2 (FMR1 autosomal homolog 2)
- DYRK3 (dual specificity tyrosine phosphorylation regulated kinase 3)
- TGIF2 (TGFB induced factor homeobox 2)
- PCNT (pericentrin)
- RCAN3 (regulator of calcineurin 3)
- SOD1 (superoxide dismutase 1)
- ITSN2 (intersectin 2)
- MTHFR (methylenetetrahydrofolate reductase)
- RPLP0 (ribosomal protein lateral stalk subunit P0)
